iModulon: Unchar-19 iModulon
Species: Bradyrhizobium diazoefficiens USDA 110
Database: iModulonDB, dataset modulome
Regulator: Unchar
Function: Unknown
Category: Uncharacterized
Method: independent component analysis of an RNA expression compendium
Expression variance explained: 1.02%

Member genes:
- blr7314
- blr7321
- blr7327
- bll7322
- bll4177
- blr7315
- bll0414
- bll0198
- bll7312
- blr3719
- bll6154
- bll0197
- blr7167
